Organism: Mus musculus (genes given as human orthologs)
Source: Harmonizome dataset Allen Brain Atlas Adult Mouse Brain Tissue Gene Expression Profiles
Set type: tissue
Association: gene-tissue associations by differential expression of gene across tissues
Measurement: gene expression by in situ hybridization

High expression (268):
RPS6KA5, GPR155, RASGRP2, SYNDIG1L, SLC41A1, TBC1D8, ITGA5, ZSWIM6, ACVR1C, P4HA1, SMAD4, ACVRL1, STK26, KCNK2, PPP1CA, GCNT2, PPP2R2A, B3GNT2, RASD2, RARB, PARD3, JCAD, ARG2, SMPD3, KCNA4,
GNB5, RIC8B, SH2D5, ACTN1, IVNS1ABP, ADORA2A, GPRIN3, BCR, KAZN, CHMP1B, TPST1, STRN, TACR1, GPR6, CYLD, SUN2, ST8SIA3, SERPINA9, PRKAR2B, CD4, SRM, ACY1, GNAL, RGS20, BCL11B,
DRD2, SH3RF2, CBR3, PDE7B, GSG1L, PDE10A, SOX8, SPEG, KCNJ2, SHB, SPOCK3, DGKB, CDHR3, DRD1, PPP1R1B, DACH1, GPR88, LRRK2, AP1S1, PTPN5, INF2, ELMOD1, CHRM4, OSBPL8, VRK1,
RGS9, COCH, CDC42EP3, CPNE5, TESC, TOMM70, RGS2, ELAPOR1, GNG7, ADCY5, KDM3A, PPP1R9A, DGKI, GRIPAP1, TMEM88, MME, AKAP1, MYT1L, LZTS3, ABLIM2, KIAA0232, DLX6, CLIP4, ATP5MF-PTCD1, PPP3CA,
MCHR1, LPL, PDPK1, CACNA2D3, CEBPD, FAM171A1, PHACTR1, ARHGEF9, CIPC, MBNL2, POU3F4, RPS6KA4, KCNIP2, C3orf70, PMEPA1, BAG5, PPP1R2, NETO1, CDK19, REM2, PENK, ASIC4, TRAIP, CRYBG3, GPR83,
TRERF1, CA11, CAP1, HTR1B, SPATA2L, PCP4, LINGO3, ARL4D, HPCA, PPP1R16B, IPPK, SCMH1, MN1, OTOF, FOXO1, FRMD8, OR11L1, RASGEF1A, SYTL5, GPR146, TENT2, PPP1R7, NUP93, FCHO1, SLC2A13,
MAN1A1, MARK2, GUCY1A1, MEIS2, RASGEF1B, PLCL2, CCDC187, SLC35E1, SLK, TNFRSF8, CACNB1, CNST, LDLRAD4, WNT2, MLLT10, CCND2, PDYN, RYR1, CHTF8, FAM110B, CACNG4, ZNF180, SORBS1, ACTL6B, DOCK4,
NGEF, NECAB2, SPATS1, RBFOX1, SERPINE2, DDOST, CA12, SERTAD4, RGS7BP, DZIP1L, CUZD1, SCN4B, FHIP2B, CSNK1G1, PTTG1IP, FLRT3, GRID1, MYO1B, CNOT7, TMOD1, PLEKHA5, TIAM2, AREL1, USP28, DGAT2,
SLC35D3, GTF3C1, NAA40, TAC1, ID4, DGKH, SOWAHA, ENTPD1, FBXL16, MYH10, CHST15, PLS1, ZNRF1, SYT14, ALCAM, TSEN34, GLCCI1, EML5, ATP2B1, TDRP, UNC79, CALN1, SORCS2, GPR158, TAF1A,
SCUBE3, ATXN1, SPRY2, THSD7A, CACNA1H, C10orf90, CCNG2, DLG4, MRTFB, SLC25A27, RNASEL, TREM2, DPY19L3, TNFAIP6, SPRED1, DOLPP1, RNF103, TRIM35, NPAS2, ANK3, EFS, GABRD, SMG5, NRG2, SMARCD3,
CTNNA1, GABRG3, ZDHHC14, AFG1L, DHX32, GNB4, ERLIN1, OTULINL, WDR17, TCTN3, HMBS, RPS6KA3, ASH1L, HEXB, SLC35F3, GATA3, TTYH1, TRANK1

Low expression (123):
- NSUN4 (NOP2/Sun RNA methyltransferase 4)
- TBC1D25 (TBC1 domain family member 25)
- MARCHF1 (membrane associated ring-CH-type finger 1)
- SLC4A8 (solute carrier family 4 member 8)
- PLA2G12A (phospholipase A2 group XIIA)
- ATM (ATM serine/threonine kinase)
- IFT122 (intraflagellar transport 122)
- BCL2A1 (BCL2 related protein A1)
- SLCO1B3 (solute carrier organic anion transporter family member 1B3)
- TSHB (thyroid stimulating hormone subunit beta)
- NXT2 (nuclear transport factor 2 like export factor 2)
- HEATR5A (HEAT repeat containing 5A)
- MARVELD3 (MARVEL domain containing 3)
- ANKRD1 (ankyrin repeat domain 1)
- RELB (RELB proto-oncogene, NF-kB subunit)
- ACRV1 (acrosomal vesicle protein 1)
- HMGCLL1 (3-hydroxy-3-methylglutaryl-CoA lyase like 1)
- FAIM2 (Fas apoptotic inhibitory molecule 2)
- PSTPIP1 (proline-serine-threonine phosphatase interacting protein 1)
- SLC9B2 (solute carrier family 9 member B2)
- AQP9 (aquaporin 9)
- TUBD1 (tubulin delta 1)
- TAF1D (TATA-box binding protein associated factor, RNA polymerase I subunit D)
- HOXD10 (homeobox D10)
- OR6K2 (olfactory receptor family 6 subfamily K member 2)
- TMEM145 (transmembrane protein 145)
- BATF3 (basic leucine zipper ATF-like transcription factor 3)
- KRT36 (keratin 36)
- ALOX12B (arachidonate 12-lipoxygenase, 12R type)
- DPT (dermatopontin)
- LY75 (lymphocyte antigen 75)
- IGSF23 (immunoglobulin superfamily member 23)
- TVP23A (trans-golgi network vesicle protein 23 homolog A)
- AGPAT3 (1-acylglycerol-3-phosphate O-acyltransferase 3)
- ATP13A2 (ATPase cation transporting 13A2)
- MMP20 (matrix metallopeptidase 20)
- SLC2A4 (solute carrier family 2 member 4)
- EPHB3 (EPH receptor B3)
- OLFM1 (olfactomedin 1)
- GPATCH2 (G-patch domain containing 2)
- SYT13 (synaptotagmin 13)
- LYPLAL1 (lysophospholipase like 1)
- ARID5B (AT-rich interaction domain 5B)
- KDM4C (lysine demethylase 4C)
- PCDHAC1 (protocadherin alpha subfamily C, 1)
- SLC24A1 (solute carrier family 24 member 1)
- NEK8 (NIMA related kinase 8)
- ADCY8 (adenylate cyclase 8)
- PGAP4 (post-GPI attachment to proteins GalNAc transferase 4)
- STMN2 (stathmin 2)
- SLC16A3 (solute carrier family 16 member 3)
- CAMP (cathelicidin antimicrobial peptide)
- SPOPL (speckle type BTB/POZ protein like)
- STXBP1 (syntaxin binding protein 1)
- CD207 (CD207 molecule)
- MBOAT1 (membrane bound glycerophospholipid O-acyltransferase 1)
- RPUSD4 (RNA pseudouridine synthase D4)
- SPZ1 (spermatogenic leucine zipper 1)
- TRMT10A (tRNA methyltransferase 10A)
- BACH2 (BACH transcriptional regulator 2)
- CRBN (cereblon)
- ZNF175 (zinc finger protein 175)
- FAM185A (family with sequence similarity 185 member A)
- COL4A6 (collagen type IV alpha 6 chain)
- KLHDC2 (kelch domain containing 2)
- NR2E3 (nuclear receptor subfamily 2 group E member 3)
- SYP (synaptophysin)
- CCDC136 (coiled-coil domain containing 136)
- C5orf63 (chromosome 5 open reading frame 63)
- MYB (MYB proto-oncogene, transcription factor)
- GLUD1 (glutamate dehydrogenase 1)
- SGCG (sarcoglycan gamma)
- SMC1B (structural maintenance of chromosomes 1B)
- MAST1 (microtubule associated serine/threonine kinase 1)
- USP53 (ubiquitin specific peptidase 53)
- CSRP3 (cysteine and glycine rich protein 3)
- PLG (plasminogen)
- E4F1 (E4F transcription factor 1)
- GPR180 (G protein-coupled receptor 180)
- ADAM21 (ADAM metallopeptidase domain 21)
- SKAP1 (src kinase associated phosphoprotein 1)
- HCRTR2 (hypocretin receptor 2)
- MCM9 (minichromosome maintenance 9 homologous recombination repair factor)
- MAST2 (microtubule associated serine/threonine kinase 2)
- TCAF2 (TRPM8 channel associated factor 2)
- LY6G5C (lymphocyte antigen 6 family member G5C)
- PUS7L (pseudouridine synthase 7 like)
- DNAJC6 (DnaJ heat shock protein family (Hsp40) member C6)
- PTH (parathyroid hormone)
- USP8 (ubiquitin specific peptidase 8)
- EXOSC1 (exosome component 1)
- OVCH2 (ovochymase 2)
- ZBTB41 (zinc finger and BTB domain containing 41)
- LYZL4 (lysozyme like 4)
- B3GNT5 (UDP-GlcNAc:betaGal beta-1,3-N-acetylglucosaminyltransferase 5)
- NRF1 (nuclear respiratory factor 1)
- KNDC1 (kinase non-catalytic C-lobe domain containing 1)
- ACTN2 (actinin alpha 2)
- NUP133 (nucleoporin 133)
- PRMT7 (protein arginine methyltransferase 7)
- GK5 (glycerol kinase 5)
- GALM (galactose mutarotase)
- SPARCL1 (SPARC like 1)
- HERC3 (HECT and RLD domain containing E3 ubiquitin protein ligase 3)
- RERE (arginine-glutamic acid dipeptide repeats)
- SSBP1 (single stranded DNA binding protein 1)
- GALNT7 (polypeptide N-acetylgalactosaminyltransferase 7)
- CASP8AP2 (caspase 8 associated protein 2)
- IKZF4 (IKAROS family zinc finger 4)
- LRRC61 (leucine rich repeat containing 61)
- STRIP1 (striatin interacting protein 1)
- OGG1 (8-oxoguanine DNA glycosylase)
- UMOD (uromodulin)
- SIGLEC9 (sialic acid binding Ig like lectin 9)
- RARRES1 (retinoic acid receptor responder 1)
- DTX1 (deltex E3 ubiquitin ligase 1)
- CLYBL (citramalyl-CoA lyase)
- GLDN (gliomedin)
- LYRM1 (LYR motif containing 1)
- GNAT1 (G protein subunit alpha transducin 1)
- ABCB4 (ATP binding cassette subfamily B member 4)
- SZT2 (SZT2 subunit of KICSTOR complex)
- LASP1 (LIM and SH3 protein 1)

Gene list: Striatum
Either of a pair of masses of nervous tissue within the brain that contain two large nuclei of gray matter separated by sheets of white matter. (BRENDA Tissue and Enzyme Source Ontology, BTO_0001311)
